positive regulation of neurogenesis (GO:0050769)
Mus musculus, miEAA, GO Annotations indirect mature

microRNAs (79):
mmu-miR-654-3p, mmu-miR-484, mmu-miR-26a-5p, mmu-miR-15a-5p, mmu-miR-27b-3p, mmu-miR-3082-5p, mmu-miR-124-3p, mmu-miR-653-5p, mmu-miR-10a-5p, mmu-miR-34b-5p, mmu-miR-184-3p, mmu-miR-378b, mmu-miR-339-3p, mmu-miR-665-3p, mmu-miR-758-3p, mmu-miR-129-5p, mmu-miR-30e-5p, mmu-miR-200c-3p, mmu-miR-466i-5p, mmu-miR-362-5p, mmu-miR-3473c, mmu-miR-10b-5p, mmu-miR-3473d, mmu-miR-181a-5p, mmu-miR-1906,
mmu-miR-292a-5p, mmu-miR-541-5p, mmu-miR-3089-5p, mmu-miR-146a-5p, mmu-miR-339-5p, mmu-miR-324-3p, mmu-miR-132-3p, mmu-miR-370-3p, mmu-miR-501-5p, mmu-miR-673-5p, mmu-miR-5135, mmu-miR-335-3p, mmu-miR-450b-5p, mmu-miR-410-3p, mmu-miR-3059-5p, mmu-miR-103-3p, mmu-miR-107-3p, mmu-miR-9-5p, mmu-miR-344d-3p, mmu-miR-759, mmu-miR-329-3p, mmu-miR-1897-5p, mmu-miR-150-5p, mmu-miR-666-3p, mmu-miR-27a-3p,
mmu-miR-363-5p, mmu-miR-429-3p, mmu-miR-466k, mmu-miR-200b-3p, mmu-miR-674-5p, mmu-miR-532-3p, mmu-miR-687, mmu-miR-466d-5p, mmu-miR-686, mmu-miR-466l-5p, mmu-miR-804, mmu-miR-188-5p, mmu-miR-204-5p, mmu-miR-495-3p, mmu-miR-328-3p, mmu-miR-1192, mmu-miR-290a-5p, mmu-miR-139-5p, mmu-miR-125a-5p, mmu-miR-374c-5p, mmu-miR-212-3p, mmu-miR-99b-5p, mmu-miR-344e-3p, mmu-miR-340-5p, mmu-miR-1195,
mmu-miR-362-3p, mmu-miR-3470a, mmu-miR-136-5p, mmu-miR-1929-5p
